RNF181 (Homo sapiens): relations recorded in curated interaction databases

RNF181 interacts with ACOT9 (BioGRID) [PMID 33961781]; ACTR10 (BioGRID) [PMID 29511261]; ACTR1A (BioGRID) [PMID 29511261]; ACTR1B (BioGRID) [PMID 29511261]; ADCY2 (BioGRID) [PMID 33961781]; ADIPOR2 (IntAct/BioGRID) [PMID 26186194, 28514442, 33961781]; AKIRIN1 (BioGRID) [PMID 33961781]; AKIRIN2 (BioGRID) [PMID 33961781]; ALB (BioGRID) [PMID 26398855]; ARCN1 (BioGRID) [PMID 29511261]; ATG7 (BioGRID) [PMID 33961781]; ATP5PO (BioGRID) [PMID 29511261]; BCL10 (BioGRID) [PMID 26711259]; BIRC2 (IntAct/BioGRID) [PMID 22493164]; BTF3 (BioGRID) [PMID 29511261]; BTG1 (IntAct/BioGRID) [PMID 21988832]; BUB3 (BioGRID) [PMID 29511261]; CARD11 (BioGRID) [PMID 26711259]; CCT3 (BioGRID) [PMID 29511261]; CCT4 (BioGRID) [PMID 29511261]; CCZ1 (BioGRID) [PMID 33961781]; CCZ1B (BioGRID) [PMID 33961781]; CDA (IntAct/BioGRID) [PMID 28514442, 33961781]; CHEK1 (BioGRID) [PMID 33961781]; CLK4 (IntAct/BioGRID) [PMID 21988832].
RNF181 interacts with CSE1L (BioGRID) [PMID 29511261]; DCTN1 (BioGRID) [PMID 29511261]; DCTN2 (BioGRID) [PMID 29511261]; DCTN3 (BioGRID) [PMID 29511261]; DCTN4 (BioGRID) [PMID 29511261]; DYNC1H1 (BioGRID) [PMID 29511261]; DZIP3 (BioGRID) [PMID 29511261]; ELL2 (BioGRID) [PMID 26398855]; ESR1 (BioGRID) [PMID 32973333]; FADS1 (IntAct/BioGRID) [PMID 28514442, 33961781]; FBXO7 (IntAct/BioGRID) [PMID 28514442, 33961781]; FGB (BioGRID) [PMID 26398855]; GAK (BioGRID) [PMID 29511261]; GDPD4 (BioGRID) [PMID 33961781]; GLYR1 (BioGRID) [PMID 29511261]; GNB1L (BioGRID) [PMID 33961781]; H1-3 (BioGRID) [PMID 29511261]; HBA1 (BioGRID) [PMID 26398855]; HBA2 (BioGRID) [PMID 26398855]; HMMR (BioGRID) [PMID 33961781]; HMOX1 (BioGRID) [PMID 26398855]; HNRNPLL (BioGRID) [PMID 33961781]; HSP90B1 (BioGRID) [PMID 29511261]; ICA1 (BioGRID) [PMID 33961781]; ITGA2B (BioGRID) [PMID 15075326, 18331836].
RNF181 interacts with KARS1 (BioGRID) [PMID 29511261]; KHDRBS1 (BioGRID) [PMID 29511261]; KIF20A (BioGRID) [PMID 31586073]; KIF3A (BioGRID) [PMID 33961781]; KLHL18 (BioGRID) [PMID 33961781]; LONP2 (BioGRID) [PMID 33961781]; MAPK3 (BioGRID) [PMID 33961781]; MCM7 (BioGRID) [PMID 26398855]; MON1B (BioGRID) [PMID 33961781]; MRPS6 (IntAct/BioGRID) [PMID 21988832]; MT1E (BioGRID) [PMID 26398855]; MT1H (BioGRID) [PMID 26398855]; MT2A (BioGRID) [PMID 26398855]; MTMR6 (BioGRID) [PMID 33961781]; MYH14 (BioGRID) [PMID 29511261]; MYL6 (BioGRID) [PMID 29511261]; NAGK (BioGRID) [PMID 33961781]; NDUFB10 (BioGRID) [PMID 26398855]; NMD3 (BioGRID) [PMID 33961781]; NPY5R (IntAct/BioGRID) [PMID 21988832]; NSUN3 (BioGRID) [PMID 33961781]; OR5M3 (BioGRID) [PMID 33961781]; OR5M8 (BioGRID) [PMID 33961781]; OR6B1 (BioGRID) [PMID 33961781]; PECR (BioGRID) [PMID 33961781].
RNF181 interacts with PEG10 (IntAct/BioGRID) [PMID 21988832]; PHB2 (BioGRID) [PMID 29511261]; PICK1 (BioGRID) [PMID 33961781]; PIGN (BioGRID) [PMID 33961781]; PIGQ (BioGRID) [PMID 33961781]; PON1 (BioGRID) [PMID 29511261]; PPP1R21 (BioGRID) [PMID 33961781]; PSMA7 (BioGRID) [PMID 33961781]; PSMB2 (BioGRID) [PMID 32723828]; PSMB3 (IntAct/BioGRID) [PMID 28514442, 33961781]; PSMB9 (IntAct/BioGRID) [PMID 26186194, 28514442, 33961781]; PSMD3 (BioGRID) [PMID 29511261]; RACK1 (BioGRID) [PMID 29511261]; RBCK1 (IntAct/BioGRID) [PMID 22493164]; RMC1 (BioGRID) [PMID 33961781]; RNF145 (BioGRID) [PMID 33961781]; RPL35A (BioGRID) [PMID 29511261]; RPL5 (BioGRID) [PMID 26398855]; RPL7A (BioGRID) [PMID 29511261]; RPS18 (BioGRID) [PMID 29511261]; RPS27A (BioGRID) [PMID 26398855]; RTCB (BioGRID) [PMID 29511261]; SCCPDH (BioGRID) [PMID 33961781]; SEM1 (IntAct/BioGRID) [PMID 24811749]; SIDT2 (BioGRID) [PMID 33961781].
RNF181 interacts with SLC28A2 (BioGRID) [PMID 33961781]; SLC32A1 (IntAct/BioGRID) [PMID 28514442, 33961781]; SLC44A3 (BioGRID) [PMID 33961781]; SLC44A5 (IntAct/BioGRID) [PMID 28514442, 33961781]; SLC9A4 (BioGRID) [PMID 33961781]; SNRPE (BioGRID) [PMID 29511261]; TAF15 (BioGRID) [PMID 29511261]; TAS2R38 (BioGRID) [PMID 33961781]; TCP1 (BioGRID) [PMID 29511261]; TDP2 (BioGRID) [PMID 33961781]; TMEM63C (BioGRID) [PMID 33961781]; TOP1 (BioGRID) [PMID 29511261]; TPM1 (BioGRID) [PMID 29511261]; TPM3 (BioGRID) [PMID 29511261]; TPM4 (BioGRID) [PMID 29511261]; TPT1 (BioGRID) [PMID 28846114]; TRIM24 (IntAct/BioGRID) [PMID 22493164]; TRIM8 (IntAct/BioGRID) [PMID 22493164]; TRMT2B (BioGRID) [PMID 33961781]; TRPC3 (BioGRID) [PMID 33961781]; TRPV3 (BioGRID) [PMID 33961781]; TSR3 (BioGRID) [PMID 33961781]; UBB (BioGRID) [PMID 26398855]; UBC (BioGRID) [PMID 26711259]; UBE2D1 (IntAct/BioGRID) [PMID 18331836, 19690564, 26711259, 32296183].
RNF181 interacts with UBE2D2 (IntAct/BioGRID) [PMID 19690564, 26711259, 29643511]; UBE2D3 (IntAct/BioGRID) [PMID 19690564, 26711259]; UBE2D4 (IntAct/BioGRID) [PMID 19690564, 32296183]; UBE2E1 (IntAct/BioGRID) [PMID 19690564, 26711259]; UBE2E3 (IntAct/BioGRID) [PMID 19690564]; UBE2N (BioGRID) [PMID 26711259]; UBE2U (IntAct/BioGRID) [PMID 19690564]; UBR4 (BioGRID) [PMID 29511261]; UTP18 (BioGRID) [PMID 29511261]; VPS11 (IntAct/BioGRID) [PMID 22493164]; WDR45B (BioGRID) [PMID 33961781]; ZMYND10 (IntAct/BioGRID) [PMID 21988832]; ZNF326 (BioGRID) [PMID 29511261].